Organism: Mus musculus
Source: Mouse Genome Informatics, Mammalian Phenotype annotations of single-gene genotypes

Genes whose perturbation gives this phenotype (94):
- Tll1 (tolloid-like): Tll1<b2b2476Clo>/Tll1<b2b2476Clo>
- Atp11a (ATPase, class VI, type 11A): Atp11a<tm1a(KOMP)Wtsi>/Atp11a<tm1a(KOMP)Wtsi> PMID:29539633
- Smarca4 (SWI/SNF related, matrix associated, actin dependent regulator of chromatin, subfamily a, member 4): Smarca4<b2b692Clo>/Smarca4<b2b692Clo>
- b2b1200Clo: b2b1200Clo/b2b1200Clo
- Cfc1 (cryptic, EGF-CFC family member 1): Cfc1<b2b2736.1Clo>/Cfc1<b2b2736.1Clo>
- Rala (Ras like proto-oncogene A): Rala<tm1a(EUCOMM)Wtsi>/Rala<tm1a(EUCOMM)Wtsi>
- b2b1801Clo: b2b1801Clo/b2b1801Clo
- Mybphl (myosin binding protein H-like): Mybphl<tm1b(KOMP)Wtsi>/Mybphl<tm1b(KOMP)Wtsi>
- Shroom3 (shroom family member 3): Shroom3<Gt(ROSA53)Sor>/Shroom3<Gt(ROSA53)Sor> PMID:32511952
- Cplane1 (ciliogenesis and planar polarity effector 1): Cplane1<b2b012Clo>/Cplane1<b2b012Clo> PMID:25877302
- Dnm2 (dynamin 2): Dnm2<b2b2159Clo>/Dnm2<b2b2159Clo>
- Lrp2 (low density lipoprotein receptor-related protein 2): Lrp2<b2b2671Clo>/Lrp2<b2b2671Clo>
- Smad6 (SMAD family member 6): Smad6<b2b390Clo>/Smad6<b2b390Clo>
- Megf8 (multiple EGF-like-domains 8): Megf8<b2b1702.2Clo>/Megf8<b2b1702.2Clo>; b2b1702Clo/b2b1702Clo
- Plagl1 (pleiomorphic adenoma gene-like 1): Plagl1<Gt(OST181461)Lex>/Plagl1<+> PMID:20167925; Plagl1<Gt(OST181461)Lex>/Plagl1<Gt(OST181461)Lex> PMID:20167925
- Cert1 (ceramide transporter 1): Cert1<tm1a(KOMP)Wtsi>/Cert1<tm1a(KOMP)Wtsi>
- Dnah11 (dynein, axonemal, heavy chain 11): Dnah11<b2b598Clo>/Dnah11<b2b598Clo>; Dnah11<b2b1289Clo>/Dnah11<b2b1289Clo>
- Tpbpa (trophoblast specific protein alpha): b2b1247Clo/b2b1247Clo
- b2b827Clo: b2b827Clo/b2b827Clo
- Baz1b (bromodomain adjacent to zinc finger domain, 1B): Baz1b<tm1Ska>/Baz1b<tm1Ska> PMID:19470456; Baz1b<tm1Ska>/Baz1b<+> PMID:19470456
- Tcf7l2 (transcription factor 7 like 2, T cell specific, HMG box): Tcf7l2<tm1a(EUCOMM)Wtsi>/Tcf7l2<tm1a(EUCOMM)Wtsi>
- Cc2d2a (coiled-coil and C2 domain containing 2A): Cc2d2a<b2b1035Clo>/Cc2d2a<b2b1035Clo>
- Slc5a7 (solute carrier family 5 (choline transporter), member 7): Slc5a7<tm1a(KOMP)Wtsi>/Slc5a7<tm1a(KOMP)Wtsi>
- Traf6 (TNF receptor-associated factor 6): Traf6<tm2a(EUCOMM)Wtsi>/Traf6<tm2a(EUCOMM)Wtsi>
- Hey2 (hairy/enhancer-of-split related with YRPW motif 2): Hey2<tm1Uts>/Hey2<tm1Uts> PMID:12372254
- Sufu (SUFU negative regulator of hedgehog signaling): Sufu<b2b273Clo>/Sufu<b2b273Clo>
- Fgfr2 (fibroblast growth factor receptor 2): Fgfr2<tm3Dsn>/Fgfr2<tm3Dsn> PMID:16687131
- Fgf15 (fibroblast growth factor 15): Fgf15<tm1Sms>/Fgf15<tm1Sms> PMID:15789410; Fgf15<tm1Sms>/Fgf15<+> PMID:15789410
- b2b842Clo: b2b842Clo/b2b842Clo
- Cmip (c-Maf inducing protein): Cmip<tm1a(EUCOMM)Wtsi>/Cmip<tm1a(EUCOMM)Wtsi>
- Tulp4 (TUB like protein 4): Tulp4<tm1a(KOMP)Wtsi>/Tulp4<tm1a(KOMP)Wtsi> PMID:38115643
- Actn4 (actinin alpha 4): Actn4<tm1a(EUCOMM)Wtsi>/Actn4<tm1a(EUCOMM)Wtsi>
- vsd: vsd/vsd PMID:15548583
- Nos3 (nitric oxide synthase 3, endothelial cell): Nos3<tm1Unc>/Nos3<tm1Unc> PMID:12176963
- Cog6 (component of oligomeric golgi complex 6): Cog6<tm1a(EUCOMM)Wtsi>/Cog6<tm1a(EUCOMM)Wtsi>
- Odad2 (outer dynein arm docking complex subunit 2): Odad2<b2b643Clo>/Odad2<b2b643Clo> PMID:23849778
- Otud7b (OTU domain containing 7B): Otud7b<tm1b(EUCOMM)Wtsi>/Otud7b<tm1b(EUCOMM)Wtsi>
- b2b1879Clo: b2b1879Clo/b2b1879Clo
- Tent5c (terminal nucleotidyltransferase 5C): Tent5c<tm1b(KOMP)Wtsi>/Tent5c<tm1b(KOMP)Wtsi>
- Slit2 (slit guidance ligand 2): Slit2<b2b1200.1Clo>/Slit2<b2b1200.1Clo>
- Rxra (retinoid X receptor alpha): Rxra<tm1Rev>/Rxra<tm1Rev> PMID:7638202
- Matr3 (matrin 3): Matr3<Gt(RRR075)Byg>/Matr3<+> PMID:25574029
- b2b2696Clo: b2b2696Clo/b2b2696Clo
- Dnaaf4 (dynein axonemal assembly factor 4): Dnaaf4<b2b811.1Clo>/Dnaaf4<b2b811.1Clo> PMID:23872636; b2b811Clo/b2b811Clo
- Bmpr2 (bone morphogenetic protein receptor type 2): Bmpr2<b2b2556Clo>/Bmpr2<b2b2556Clo>
- Cxcr4 (C-X-C motif chemokine receptor 4): Cxcr4<b2b220Clo>/Cxcr4<b2b220Clo>
- Pax3 (paired box 3): Pax3<tm1(FOXO1A)Gcg>/Pax3<+> PMID:12242297
- Trip11 (thyroid hormone receptor interactor 11): Trip11<Gt(AJ0490)Wtsi>/Trip11<Gt(AJ0490)Wtsi> PMID:19112494
- b2b1519Clo: b2b1519Clo/b2b1519Clo
- Rpgrip1l (Rpgrip1-like): Rpgrip1l<tm1Urt>/Rpgrip1l<tm1Urt> PMID:23469020; Rpgrip1l<tm1a(EUCOMM)Wtsi>/Rpgrip1l<tm1a(EUCOMM)Wtsi>
- Chtop (chromatin target of PRMT1): Chtop<tm1a(EUCOMM)Wtsi>/Chtop<tm1a(EUCOMM)Wtsi>
- Crim1 (cysteine rich transmembrane BMP regulator 1): Crim1<em1(IMPC)Wtsi>/Crim1<em1(IMPC)Wtsi>
- b2b2736Clo: b2b2736Clo/b2b2736Clo
- Sh3pxd2a (SH3 and PX domains 2A): Sh3pxd2a<tm1b(EUCOMM)Wtsi>/Sh3pxd2a<tm1b(EUCOMM)Wtsi>
- Trappc10 (trafficking protein particle complex 10): Trappc10<b2b2613Clo>/Trappc10<b2b2613Clo>
- Mapk7 (mitogen-activated protein kinase 7): Mapk7<b2b2346Clo>/Mapk7<b2b2346Clo>
- b2b2696.1Clo: b2b2696.1Clo/b2b2696.1Clo
- b2b2025Clo: b2b2025Clo/b2b2025Clo
- B9d2 (B9 protein domain 2): B9d2<tm1a(EUCOMM)Wtsi>/B9d2<tm1a(EUCOMM)Wtsi>
- H13 (histocompatibility 13): H13<tm1b(KOMP)Wtsi>/H13<tm1b(KOMP)Wtsi>
- Morc2a (microrchidia 2A): Morc2a<em1(IMPC)Wtsi>/Morc2a<em1(IMPC)Wtsi>
- Fgfrl1 (fibroblast growth factor receptor-like 1): Fgfrl1<tm1.1Ptew>/Fgfrl1<tm1.1Ptew> PMID:19383940
- Pdgfrb (platelet derived growth factor receptor, beta polypeptide): Pdgfrb<b2b2903Clo>/Pdgfrb<b2b2903Clo>
- Hic2 (hypermethylated in cancer 2): Hic2<Gt(RRN127)Byg>/Hic2<+> PMID:24748541
- Ccdc39 (coiled-coil domain containing 39): Ccdc39<b2b2025.1Clo>/Ccdc39<b2b2025.1Clo>
- b2b1511.1Clo: b2b1511.1Clo/b2b1511.1Clo
- Fbln1 (fibulin 1): Fbln1<Gt(XST011)Byg>/Fbln1<Gt(XST011)Byg> PMID:18538758
- l11Jus16: l11Jus16/l11Jus16 PMID:20511334
- Psme4 (proteasome (prosome, macropain) activator subunit 4): Psme4<b2b1508Clo>/Psme4<b2b1508Clo>
- Psph (phosphoserine phosphatase): Psph<tm1a(EUCOMM)Hmgu>/Psph<tm1a(EUCOMM)Hmgu>
- Col4a2 (collagen, type IV, alpha 2): Col4a2<em1(IMPC)Wtsi>/Col4a2<em1(IMPC)Wtsi>
- Nkx2-5 (NK2 homeobox 5): Nkx2-5<tm1.1Hkas>/Nkx2-5<+> PMID:25028484; Nkx2-5<tm1.1Krc>/Nkx2-5<+> PMID:25028484
- Ssr2 (signal sequence receptor, beta): Ssr2<tm1b(EUCOMM)Wtsi>/Ssr2<tm1b(EUCOMM)Wtsi>
- Robo1 (roundabout guidance receptor 1): Robo1<b2b872Clo>/Robo1<b2b872Clo> PMID:28592524
- Smg9 (SMG9 nonsense mediated mRNA decay factor): Smg9<tm1b(EUCOMM)Wtsi>/Smg9<tm1b(EUCOMM)Wtsi>
- Cfap53 (cilia and flagella associated protein 53): Cfap53<em1(IMPC)Wtsi>/Cfap53<em1(IMPC)Wtsi>
- Adamts6 (ADAM metallopeptidase with thrombospondin type 1 motif 6): Adamts6<b2b1879.1Clo>/Adamts6<b2b1879.1Clo>; Adamts6<b2b2029Clo>/Adamts6<b2b2029Clo>; Adamts6<b2b2228Clo>/Adamts6<b2b2228Clo>; 5 more
- Tbx5 (T-box 5): Tbx5<tm1.1Jse>/Tbx5<+> PMID:11572777
- Xirp2 (xin actin-binding repeat containing 2): Xirp2<tm1Jl>/Xirp2<tm1Jl> PMID:20360251
- b2b191Clo: b2b191Clo/b2b191Clo
- Setd5 (SET domain containing 5): Setd5<tm1a(EUCOMM)Wtsi>/Setd5<+>
- Dhx35 (DEAH-box helicase 35): Dhx35<tm1b(EUCOMM)Wtsi>/Dhx35<tm1b(EUCOMM)Wtsi>
- Xpnpep1 (X-prolyl aminopeptidase (aminopeptidase P) 1, soluble): Xpnpep1<tm1a(KOMP)Wtsi>/Xpnpep1<tm1a(KOMP)Wtsi>
- b2b1511Clo: b2b1511Clo/b2b1511Clo
- b2b1801.2Clo: b2b1801.2Clo/b2b1801.2Clo
- Brd2 (bromodomain containing 2): Brd2<em1(IMPC)Wtsi>/Brd2<em1(IMPC)Wtsi>
- Capza2 (capping actin protein of muscle Z-line subunit alpha 2): Capza2<tm1b(KOMP)Wtsi>/Capza2<tm1b(KOMP)Wtsi>
- b2b145Clo: b2b145Clo/b2b145Clo
- Pierce1 (piercer of microtubule wall 1): Pierce1<tm2b(EUCOMM)Wtsi>/Pierce1<tm2b(EUCOMM)Wtsi>
- Ltap1 (lipid transport auxiliary protein 1): 4933434E20Rik<tm1a(EUCOMM)Wtsi>/4933434E20Rik<tm1a(EUCOMM)Wtsi>
- Sall4 (spalt like transcription factor 4): Sall4<Gt(XE027)Byg>/Sall4<+> PMID:16380715
- Nat8f5 (N-acetyltransferase 8 (GCN5-related) family member 5): Nat8f5<b2b1702.1Clo>/Nat8f5<b2b1702.1Clo>
- Tgfbr3 (transforming growth factor, beta receptor III): Tgfbr3<tm1Stv>/Tgfbr3<tm1Stv> PMID:12773577
- Hectd1 (HECT domain E3 ubiquitin protein ligase 1): Hectd1<b2b327Clo>/Hectd1<b2b327Clo>

Phenotype: muscular ventricular septal defect
abnormal communications between the two lower chambers of the heart, involving the muscular septum and often occurring as multiple communications, and includes central muscular or midmuscular, apical, or marginal communications when the defect is along the RV-septal junction; any single defect observed from the LV aspect may have several openings on the RV aspect
Identifier: MP:0010420
Synonyms: mVSD; Swiss-cheese septum; trabecular ventricular septal defect; ventricular septal defect, muscular; VSD, Type 4
Parent terms: is a ventricular septal defect; is a abnormal interventricular septum muscular part morphology
